Organism: Homo sapiens
Source: miEAA, GO Annotations indirect mature

microRNAs (125):
hsa-miR-3681-5p, hsa-miR-7844-5p, hsa-miR-766-5p, hsa-miR-4784, hsa-miR-6790-3p, hsa-miR-6780a-5p, hsa-miR-376a-5p, hsa-miR-145-5p, hsa-miR-1234-3p, hsa-miR-640, hsa-miR-363-3p, hsa-miR-6851-5p, hsa-miR-4760-5p, hsa-miR-3934-5p, hsa-miR-3714, hsa-miR-550b-2-5p, hsa-miR-6821-3p, hsa-miR-1228-3p, hsa-miR-5088-5p, hsa-miR-548f-5p, hsa-miR-92a-3p, hsa-miR-122b-3p, hsa-miR-335-5p, hsa-miR-539-5p, hsa-miR-181a-5p,
hsa-miR-6785-5p, hsa-miR-23b-5p, hsa-miR-4713-5p, hsa-miR-1252-3p, hsa-miR-6849-5p, hsa-miR-6754-5p, hsa-miR-8061, hsa-miR-4689, hsa-miR-6779-5p, hsa-miR-4763-3p, hsa-miR-6134, hsa-miR-7150, hsa-miR-4736, hsa-miR-25-3p, hsa-miR-125a-3p, hsa-miR-367-3p, hsa-miR-19b-3p, hsa-let-7i-5p, hsa-miR-1273h-5p, hsa-miR-23a-5p, hsa-miR-6858-5p, hsa-miR-136-3p, hsa-miR-4270, hsa-miR-6886-5p, hsa-miR-505-3p,
hsa-miR-1207-5p, hsa-miR-6894-5p, hsa-miR-2116-3p, hsa-miR-30b-3p, hsa-miR-4441, hsa-miR-3689a-3p, hsa-miR-32-5p, hsa-miR-548g-5p, hsa-miR-550a-3-5p, hsa-miR-6848-3p, hsa-miR-19a-3p, hsa-miR-7113-5p, hsa-miR-4721, hsa-miR-548aj-5p, hsa-miR-4764-5p, hsa-miR-6883-5p, hsa-miR-150-5p, hsa-miR-2467-3p, hsa-miR-1468-3p, hsa-miR-3150b-3p, hsa-miR-532-3p, hsa-miR-764, hsa-miR-128-3p, hsa-miR-4433b-3p, hsa-miR-455-5p,
hsa-miR-3689c, hsa-miR-4685-5p, hsa-miR-7107-5p, hsa-miR-4528, hsa-miR-6879-5p, hsa-miR-3662, hsa-miR-6871-5p, hsa-miR-4710, hsa-miR-6893-5p, hsa-miR-3691-5p, hsa-miR-339-5p, hsa-miR-320e, hsa-miR-6815-5p, hsa-miR-3689d, hsa-miR-6837-5p, hsa-miR-9500, hsa-miR-221-3p, hsa-miR-212-3p, hsa-miR-6735-3p, hsa-miR-5196-5p, hsa-miR-7847-3p, hsa-miR-6799-5p, hsa-miR-92b-3p, hsa-miR-149-3p, hsa-miR-765,
hsa-miR-6843-3p, hsa-miR-6747-3p, hsa-miR-21-5p, hsa-miR-4728-5p, hsa-miR-197-3p, hsa-miR-148b-3p, hsa-miR-550a-5p, hsa-miR-6865-5p, hsa-miR-940, hsa-miR-548aw, hsa-miR-378a-5p, hsa-miR-7106-5p, hsa-miR-3689b-3p, hsa-miR-7854-3p, hsa-miR-6808-5p, hsa-miR-4632-3p, hsa-miR-873-5p, hsa-miR-4698, hsa-miR-21-3p, hsa-miR-4722-5p, hsa-miR-492, hsa-miR-548x-5p, hsa-miR-4747-5p, hsa-miR-1271-3p, hsa-miR-7154-3p

microRNA set: lung morphogenesis (GO:0060425)
